Organism: Mus musculus
Source: miEAA, miRBase Seed family mature

microRNAs (1):
- mmu-miR-361-5p

microRNA set: UAUCAGA
